# neurodegeneration with brain iron accumulation 6

Organism: Xenopus tropicalis
Source: Alliance of Genome Resources disease annotations
Evidence codes: IEA electronic annotation

A neurodegeneration with brain iron accumulation that has material basis in autosomal recessive inheritance of mutation in the COASY gene on chromosome 17q21.2.

Associated genes (2):
- dcakd (dephospho-CoA kinase domain containing): implicated via orthology, IEA based on CAB5 (Sce)
- coasy (Coenzyme A synthase): implicated via orthology, IEA based on COASY (Hsa), Coasy (Mmu), Ppat-Dpck (Dme)

Identifier: DOID:0110740
Synonyms: COASY protein-associated neurodegeneration; CoPAN; NBIA6; Neurodegeneration with brain iron accumulation due to COASY mutation
Parent terms: is a autosomal recessive disease; is a neurodegeneration with brain iron accumulation
